GO term: phosphatidylcholine binding
Species: Saccharomyces cerevisiae S288C
Database: Gene Ontology annotations
Description: Binding to a phosphatidylcholine, a glycophospholipid in which a phosphatidyl group is esterified to the hydroxyl group of choline.
Identifier: GO:0031210
Parent terms: is a phospholipid binding; is a cation binding; is a quaternary ammonium group binding
Aspect: molecular function
Evidence codes: IBA biological aspect of ancestor; IDA direct assay

Genes annotated directly (3):
- NPC2 (sterol transporter): enables, IDA PMID:33141558
- PCT1 (choline-phosphate cytidylyltransferase): enables, IBA
- YKL091C (phosphatidylinositol/phosphatidylcholine-binding protein): enables, IDA PMID:18243114
